# GO0006000 fructose metabolic process

Organism: Homo sapiens
Source: miEAA, miRWalk GO mature

microRNAs (16):
- hsa-miR-26b-5p
- hsa-miR-335-5p
- hsa-miR-1301-3p
- hsa-miR-615-3p
- hsa-miR-196b-5p
- hsa-miR-324-3p
- hsa-miR-378a-3p
- hsa-miR-124-3p
- hsa-miR-23b-3p
- hsa-miR-324-5p
- hsa-miR-1260b
- hsa-miR-92b-3p
- hsa-miR-21-5p
- hsa-miR-330-3p
- hsa-miR-122-5p
- hsa-miR-181a-5p
